MERRF Syndrome
Homo sapiens, DISEASES (Jensen lab), knowledge channel; confidence from 1 to 5

A mitochondrial encephalomyopathy characterized clinically by a mixed seizure disorder, myoclonus, progressive ataxia, spasticity, and a mild myopathy. Dysarthria, optic atrophy, growth retardation, deafness, and dementia may also occur. This condition tends to present in childhood and to be transmitted via maternal lineage. Muscle biopsies reveal ragged-red fibers and respiratory chain enzymatic defects. (From Adams et al., Principles of Neurology, 6th ed, p986)

Identifier: DOID:310
Synonyms: Fukuhara Disease; Fukuhara Syndrome; Merff Syndrome; MERRF; Myoclonic Epilepsy and Ragged Red Fibers; Myoclonic Epilepsy Associated with Ragged Red Fibers
Parent terms: is a syndrome; is a mitochondrial encephalomyopathy; is a progressive myoclonus epilepsy; is a Metabolic Brain Diseases, Inborn

Genes annotated directly: confidence 5, MedlinePlus (8):
- MT-TF (mitochondrially encoded tRNA phenylalanine)
- MT-TH (mitochondrially encoded tRNA histidine)
- MT-TK (mitochondrially encoded tRNA lysine)
- MT-TL1 (mitochondrially encoded tRNA leucine 1 (UUA/G))
- MT-TP (mitochondrially encoded tRNA proline)
- MT-TS1 (mitochondrially encoded tRNA serine 1 (UCN))
- MT-TS2 (mitochondrially encoded tRNA serine 2 (AGU/C))
- MT-TT (mitochondrially encoded tRNA threonine)
